Organism: Mus musculus
Source: miEAA, TransmiR Tissues precursor

microRNAs (491):
mmu-let-7a-2, mmu-let-7b, mmu-let-7c-2, mmu-let-7e, mmu-let-7g, mmu-let-7i, mmu-mir-100, mmu-mir-101a, mmu-mir-101b, mmu-mir-101c, mmu-mir-103-1, mmu-mir-107, mmu-mir-10b, mmu-mir-1188, mmu-mir-1190, mmu-mir-1191b, mmu-mir-1192, mmu-mir-1199, mmu-mir-12180, mmu-mir-12181, mmu-mir-12184, mmu-mir-12185, mmu-mir-12186, mmu-mir-12187, mmu-mir-12192,
mmu-mir-12193, mmu-mir-12194, mmu-mir-12196, mmu-mir-12197, mmu-mir-12200, mmu-mir-12201, mmu-mir-12202, mmu-mir-124b, mmu-mir-125a, mmu-mir-125b-1, mmu-mir-126a, mmu-mir-126b, mmu-mir-1271, mmu-mir-128-1, mmu-mir-129-1, mmu-mir-129-2, mmu-mir-1291, mmu-mir-130b, mmu-mir-132, mmu-mir-139, mmu-mir-143, mmu-mir-145a, mmu-mir-146b, mmu-mir-147, mmu-mir-148b,
mmu-mir-149, mmu-mir-151, mmu-mir-15a, mmu-mir-16-1, mmu-mir-1668, mmu-mir-17, mmu-mir-182, mmu-mir-183, mmu-mir-185, mmu-mir-186, mmu-mir-187, mmu-mir-188, mmu-mir-1892, mmu-mir-1893, mmu-mir-1894, mmu-mir-1895, mmu-mir-1896, mmu-mir-1898, mmu-mir-18a, mmu-mir-1902, mmu-mir-1903, mmu-mir-1906-1, mmu-mir-190b, mmu-mir-191, mmu-mir-192,
mmu-mir-1928, mmu-mir-1931, mmu-mir-1932, mmu-mir-1933, mmu-mir-1934, mmu-mir-1936, mmu-mir-1938, mmu-mir-193a, mmu-mir-193b, mmu-mir-194-2, mmu-mir-1942, mmu-mir-1943, mmu-mir-1945, mmu-mir-1948, mmu-mir-1949, mmu-mir-1950, mmu-mir-1955, mmu-mir-1956, mmu-mir-1958, mmu-mir-195a, mmu-mir-1960, mmu-mir-1962, mmu-mir-1963, mmu-mir-1966, mmu-mir-1967,
mmu-mir-196a-1, mmu-mir-196b, mmu-mir-1970c, mmu-mir-1981, mmu-mir-1982, mmu-mir-199b, mmu-mir-19a, mmu-mir-19b-1, mmu-mir-203, mmu-mir-203b, mmu-mir-207, mmu-mir-20a, mmu-mir-212, mmu-mir-2137, mmu-mir-2139, mmu-mir-218-1, mmu-mir-218-2, mmu-mir-21a, mmu-mir-22, mmu-mir-23b, mmu-mir-24-1, mmu-mir-26a-1, mmu-mir-26a-2, mmu-mir-26b, mmu-mir-27b,
mmu-mir-2861, mmu-mir-28a, mmu-mir-290b, mmu-mir-292b, mmu-mir-29a, mmu-mir-29b-1, mmu-mir-29b-2, mmu-mir-29c, mmu-mir-301b, mmu-mir-3057, mmu-mir-3060, mmu-mir-3064, mmu-mir-3065, mmu-mir-3066, mmu-mir-3073b, mmu-mir-3074-2, mmu-mir-3075, mmu-mir-3076, mmu-mir-3081, mmu-mir-3083, mmu-mir-3083b, mmu-mir-3084-1, mmu-mir-3086, mmu-mir-3087, mmu-mir-3089,
mmu-mir-3091, mmu-mir-3092, mmu-mir-3097, mmu-mir-3099, mmu-mir-30a, mmu-mir-30c-2, mmu-mir-3101, mmu-mir-3102, mmu-mir-3103, mmu-mir-3106, mmu-mir-3154, mmu-mir-32, mmu-mir-320, mmu-mir-326, mmu-mir-330, mmu-mir-331, mmu-mir-335, mmu-mir-339, mmu-mir-340, mmu-mir-341, mmu-mir-342, mmu-mir-343, mmu-mir-344i, mmu-mir-345, mmu-mir-3473c,
mmu-mir-3473d, mmu-mir-3473e, mmu-mir-3473f, mmu-mir-3473g, mmu-mir-3535, mmu-mir-3569, mmu-mir-362, mmu-mir-375, mmu-mir-378a, mmu-mir-383, mmu-mir-3960, mmu-mir-3968, mmu-mir-3969, mmu-mir-3971, mmu-mir-425, mmu-mir-449a, mmu-mir-449b, mmu-mir-449c, mmu-mir-455, mmu-mir-466f-4, mmu-mir-466i, mmu-mir-466q, mmu-mir-484, mmu-mir-486b, mmu-mir-497a,
mmu-mir-497b, mmu-mir-499, mmu-mir-500, mmu-mir-501, mmu-mir-504, mmu-mir-505, mmu-mir-5098, mmu-mir-5100, mmu-mir-5104b, mmu-mir-511, mmu-mir-5110, mmu-mir-5112, mmu-mir-5114, mmu-mir-5116, mmu-mir-5120, mmu-mir-5121, mmu-mir-5122, mmu-mir-5124a, mmu-mir-5125, mmu-mir-5130, mmu-mir-5132, mmu-mir-5133, mmu-mir-5134, mmu-mir-5135, mmu-mir-532,
mmu-mir-546, mmu-mir-5618, mmu-mir-5619, mmu-mir-5620, mmu-mir-5623, mmu-mir-5624, mmu-mir-5626, mmu-mir-5627, mmu-mir-5709, mmu-mir-592, mmu-mir-598, mmu-mir-615, mmu-mir-6236, mmu-mir-6241, mmu-mir-6345, mmu-mir-6349, mmu-mir-6352, mmu-mir-6353, mmu-mir-6367, mmu-mir-6369, mmu-mir-6371, mmu-mir-6372, mmu-mir-6374, mmu-mir-6376, mmu-mir-6377,
mmu-mir-6385, mmu-mir-6387, mmu-mir-6391, mmu-mir-6392, mmu-mir-6398, mmu-mir-6403, mmu-mir-6405, mmu-mir-6409, mmu-mir-6414, mmu-mir-6416, mmu-mir-6418, mmu-mir-6516, mmu-mir-652, mmu-mir-6537, mmu-mir-6538, mmu-mir-6539, mmu-mir-6541, mmu-mir-6546, mmu-mir-674, mmu-mir-675, mmu-mir-6769b, mmu-mir-678, mmu-mir-688, mmu-mir-6896, mmu-mir-6898,
mmu-mir-6899, mmu-mir-6901, mmu-mir-6902, mmu-mir-6904, mmu-mir-6905, mmu-mir-6906, mmu-mir-6907, mmu-mir-6908, mmu-mir-6909, mmu-mir-691, mmu-mir-6910, mmu-mir-6911, mmu-mir-6913, mmu-mir-6914, mmu-mir-6915, mmu-mir-6916, mmu-mir-6917, mmu-mir-6918, mmu-mir-6919, mmu-mir-6920, mmu-mir-6921, mmu-mir-6922, mmu-mir-6924, mmu-mir-6925, mmu-mir-6927,
mmu-mir-6928, mmu-mir-6930, mmu-mir-6934, mmu-mir-6935, mmu-mir-6936, mmu-mir-6938, mmu-mir-6939, mmu-mir-694, mmu-mir-6940, mmu-mir-6943, mmu-mir-6944, mmu-mir-6945, mmu-mir-6946, mmu-mir-6948, mmu-mir-695, mmu-mir-6950, mmu-mir-6951, mmu-mir-6954, mmu-mir-6955, mmu-mir-6956, mmu-mir-6958, mmu-mir-6962, mmu-mir-6963, mmu-mir-6964, mmu-mir-6965,
mmu-mir-6966, mmu-mir-6967-1, mmu-mir-6967-2, mmu-mir-6968, mmu-mir-697, mmu-mir-6970, mmu-mir-6971, mmu-mir-6972, mmu-mir-6976, mmu-mir-6977, mmu-mir-6978, mmu-mir-6979, mmu-mir-698, mmu-mir-6983, mmu-mir-6984, mmu-mir-6986, mmu-mir-6987, mmu-mir-6989, mmu-mir-6990, mmu-mir-6991, mmu-mir-6993, mmu-mir-6995, mmu-mir-6996, mmu-mir-6997, mmu-mir-6999,
mmu-mir-7000, mmu-mir-7001, mmu-mir-7002, mmu-mir-7004, mmu-mir-7005, mmu-mir-7006, mmu-mir-7009, mmu-mir-701, mmu-mir-7011, mmu-mir-7012, mmu-mir-7015, mmu-mir-7016, mmu-mir-7017, mmu-mir-7018, mmu-mir-7019, mmu-mir-702, mmu-mir-7020, mmu-mir-7022, mmu-mir-7023, mmu-mir-7024, mmu-mir-7025, mmu-mir-7026, mmu-mir-7028, mmu-mir-7030, mmu-mir-7032,
mmu-mir-7033, mmu-mir-7034, mmu-mir-7035, mmu-mir-7036b, mmu-mir-7037, mmu-mir-704, mmu-mir-7040, mmu-mir-7041, mmu-mir-7042, mmu-mir-7044, mmu-mir-7045, mmu-mir-7046, mmu-mir-7047, mmu-mir-7049, mmu-mir-705, mmu-mir-7051, mmu-mir-7052, mmu-mir-7053, mmu-mir-7055, mmu-mir-7056, mmu-mir-7057, mmu-mir-7059, mmu-mir-706, mmu-mir-7061, mmu-mir-7062,
mmu-mir-7063, mmu-mir-7064, mmu-mir-7065, mmu-mir-7066, mmu-mir-7067, mmu-mir-7068, mmu-mir-7071, mmu-mir-7075, mmu-mir-7077, mmu-mir-7078, mmu-mir-7079, mmu-mir-7081, mmu-mir-7084, mmu-mir-7085, mmu-mir-7089, mmu-mir-709, mmu-mir-7115, mmu-mir-7117, mmu-mir-7118, mmu-mir-718, mmu-mir-721, mmu-mir-7212, mmu-mir-7213, mmu-mir-7215, mmu-mir-7218,
mmu-mir-7223, mmu-mir-7226, mmu-mir-7227, mmu-mir-7231, mmu-mir-7235, mmu-mir-7237, mmu-mir-7240, mmu-mir-7243, mmu-mir-744, mmu-mir-759, mmu-mir-760, mmu-mir-761, mmu-mir-762, mmu-mir-7650, mmu-mir-7652, mmu-mir-7653, mmu-mir-7655, mmu-mir-7657, mmu-mir-7659, mmu-mir-7660, mmu-mir-7661, mmu-mir-7663, mmu-mir-7664, mmu-mir-7665, mmu-mir-7667,
mmu-mir-7668, mmu-mir-7670, mmu-mir-7671, mmu-mir-7674, mmu-mir-7675, mmu-mir-7676-2, mmu-mir-7677, mmu-mir-7678, mmu-mir-7682, mmu-mir-7687, mmu-mir-7688, mmu-mir-770, mmu-mir-7a-1, mmu-mir-7b, mmu-mir-802, mmu-mir-8092, mmu-mir-8093, mmu-mir-8097, mmu-mir-8098, mmu-mir-8099-1, mmu-mir-8100, mmu-mir-8102, mmu-mir-8103, mmu-mir-8104, mmu-mir-8105,
mmu-mir-8107, mmu-mir-8108, mmu-mir-8109, mmu-mir-8112, mmu-mir-8114, mmu-mir-8115, mmu-mir-8116, mmu-mir-8119, mmu-mir-873a, mmu-mir-876, mmu-mir-879, mmu-mir-9-3, mmu-mir-92a-1, mmu-mir-92b, mmu-mir-96, mmu-mir-99b

microRNA set: Kidney
